# positive regulation of attachment of mitotic spindle microtubules to kinetochore

Organism: Candida albicans SC5314
Source: Gene Ontology annotations
Aspect: biological process
Evidence codes: IEA electronic annotation

Any process that activates or increases the frequency, rate or extent of attachment of spindle microtubules to kinetochore involved in mitotic sister chromatid segregation.

Genes annotated directly (2):
- GLC7 (type 1 serine/threonine-protein phosphatase catalytic subunit): acts upstream of or within, IEA
- CDC14 (phosphoprotein phosphatase): acts upstream of or within, IEA

Further genes annotated to more specific terms (4):
CDC28, CLB2, IPL1, CDC5

Identifier: GO:1902425
Synonyms: positive regulation of attachment of spindle microtubules to kinetochore involved in mitosis; positive regulation of attachment of spindle microtubules to kinetochore involved in mitotic sister chromatid segregation; positive regulation of attachment of spindle microtubules to mitotic chromosome; up regulation of attachment of spindle microtubules to kinetochore involved in mitosis; up regulation of attachment of spindle microtubules to kinetochore involved in mitotic sister chromatid segregation; up regulation of attachment of spindle microtubules to mitotic chromosome
Parent terms: is a positive regulation of attachment of spindle microtubules to kinetochore; is a regulation of attachment of mitotic spindle microtubules to kinetochore
Regulates: positively regulates attachment of mitotic spindle microtubules to kinetochore
Child terms with annotated genes: positive regulation of mitotic sister chromatid biorientation (5)
